# uridine transmembrane transport

Organism: Gallus gallus
Source: Gene Ontology annotations
Aspect: biological process
Evidence codes: IBA biological aspect of ancestor; IEA electronic annotation

The directed movement of uridine, uracil riboside, across a lipid bilayer, by means of some agent such as a transporter or pore.

Genes annotated directly (3):
- SLC28A3 (solute carrier family 28 member 3): involved in, IEA
- SLC29A1 (solute carrier family 29 member 1): involved in, IBA; IEA
- SLC29A3 (solute carrier family 29 member 3): involved in, IEA

Identifier: GO:0015862
Parent terms: is a pyrimidine nucleoside transport; is a pyrimidine-containing compound transmembrane transport; is a nucleoside transmembrane transport
